glomerular epithelium
Homo sapiens, TISSUES (Jensen lab), knowledge channel; confidence from 1 to 5

The inner, or visceral, layer of the renal glomerular capsule, overlying the capillaries, composed of podocytes, and separated from the outer, or parietal, layer by the capsular, Bowman,s space.

Identifier: BTO:0001515
Parent terms: is a epithelium; part of renal glomerular capsule
Child terms with annotated genes: podocyte (1)
Aspect: BrendaTissueOBO

Genes annotated directly (1):
- GFER (growth factor, augmenter of liver regeneration): confidence 4, UniProtKB-RC
